Pluripotency cells, Kidney
Homo sapiens, singleCellBase

Papers: Generation of Human PSC-Derived Kidney Organoids with Patterned Nephron Segments and a De Novo Vascular Network
Tissue: Kidney

Markers, PMID 31303547 (2):
NANOG, POU5F1
